Relations of Homo sapiens PXMP4 in MSigDB transcription factor motif sets, through Pathway Commons

PXMP4 has its expression controlled by MEIS1.